Cancer cell, Serum, Colon Cancer
Homo sapiens, CellMarker 2.0

Cell Ontology: CL:0001064
Papers: Diagnostic significance of levamisole-resistant alkaline phosphatase in cytochemistry and immunocytochemistry. American journal of clinical pathology 1989 (PMID 2462783)
Tissue: Serum
Condition: Colon Cancer

Marker genes (1):
- Alkaline phosphatase: experiment (PMID 2462783)
